Organism: Homo sapiens
Source: Harmonizome dataset GO Biological Process Annotations 2015
Set type: biological process

Genes (59):
GHSR, PPP3CA, NPFF, INHBA, EDN1, IL6, CRH, IL11, SREBF1, PRKN, SYTL4, PDE8B, PSMD9, INHBB, NPVF, ADRA2C, CRY1, UCN, ADRA2B, UCP2, HADH, RAB11FIP3, CRHR1, KCNJ11, CARTPT,
MIDN, LEP, ADORA1, GCK, PIM3, CRHBP, NMB, DRD2, INHA, BMP8A, ACVR1C, HMGCR, PTPN11, PFKL, IRS1, OSM, UTS2, SIRT4, GHRL, REST, FGF23, STXBP5L, RAB11FIP5, ADRA2A, LIF,
TACR2, ADIPOQ, UCN2, IL1B, FAM3D, RAB11FIP1, NDUFAF2, FKBP1B, SFRP1

Set: negative regulation of hormone secretion
Any process that stops, prevents, or reduces the frequency, rate or extent of the regulated release of a hormone from a cell. (Gene Ontology, GO_0046888)
Link: http://amigo.geneontology.org/amigo/term/GO:0046888
